Compound: Travoprost
Species: Homo sapiens
Database: DSigDB
Evidence: approved drug, PubChem bioassay activity

Targets (1):
- PTGFR (prostaglandin F receptor)
